spliceosomal conformational changes to generate catalytic conformation (GO:0000393)
Caenorhabditis elegans, WormEnrichr library Coexpression Predicted GO Biological Process 2018

Set type: genes predicted for the term from their co-expression with genes already linked to it

Genes (101):
ani-1 apc-1 apr-1 ari-1.3 aspm-1 athp-2 bub-3 capg-2 cdk-1 cfp-1 cid-1 cku-70 csn-3 ctf-4 ctr-9 ddx-17 dscc-1 dsh-2 efl-1 eftu-2 emb-5 ergo-1 F56D2.2 fcp-1 fzy-1
gon-4 hat-1 hcf-1 hcp-1 hcp-6 him-1 him-10 him-17 hira-1 hsr-9 icp-1 ifet-1 imb-2 isw-1 kle-2 lex-1 lin-35 lin-5 lin-53 lmn-1 mcd-1 mcm-10 mcm-4 mcm-7 mel-28
mes-4 mtr-4 mus-101 nasp-2 ndc-80 npp-10 npp-11 npp-15 npp-2 npp-21 npp-3 npp-5 npp-8 pash-1 patr-1 pcn-1 pig-1 plk-1 pold-1 pole-1 pri-1 prp-31 prp-8 rnh-2 rnr-1
rpa-1 scc-1 sdc-1 sftb-1 sin-3 skp-1 slc-17.2 smc-4 spd-5 spt-16 spt-5 srrt-1 swsn-2.2 syf-3 tba-1 tba-2 tim-1 top-2 ubq-1 ubr-5 ulp-2 vrk-1 wdr-5.1 Y38A10A.7 zen-4
zyg-12
